# RXRA (human)

Organism: Homo sapiens
Source: Enrichr library TRANSFAC and JASPAR PWMs
Set type: genes with a predicted binding motif of a transcription factor near the promoter
Resource: http://jaspar.genereg.net/html/DOWNLOAD/

Genes (1422):
MDC1, PPP4C, ID1, PSAPL1, ABHD16A, TCEA1, TMEM115, GARRE1, CLCA4, FNBP4, TBL2, TAGLN3, RNASEH2B, AEN, VSIG10, EXOSC1, PEX6, ZNF546, CATSPER1, MDN1, HNRNPF, TSBP1, WDR43, ASRGL1, RPL13,
CEBPZ, ADGRE2, ABCB10, UTP14C, PEX13, RBMXL1, ERGIC1, RRAS, WDR81, CLDN11, NANOGNB, UQCC1, MOGS, MBNL1, BRCA1, KANK2, MEPE, GAB4, AGL, SLC29A1, COPS4, C1orf105, PRMT3, VN1R10P, CSKMT,
TMEM138, LAX1, DGCR8, FYTTD1, FAM47B, NT5C2, HLA-DRA, TUBA4A, TAS2R7, CAPN2, ABCF3, WDR91, MAGEB16, PIK3CA, GMCL1, ST3GAL2, LENEP, TDP2, NHP2, MNX1, PCDHB10, TMUB2, SPHK2, APH1A, BCORL1,
COX6A1, CACNA2D4, TSLIG3B, AXDND1, RC3H1, PRRC2A, SURF2, SH3GLB2, CRAT, ZNF461, LOC100132288, CDKN2D, THEMIS2, IQCN, LTBP2, RTF1, RANGAP1, SLC25A45, CCPG1, NMS, ARL17B, RPL13A, MLH3, HSPBP1, CCDC43,
ACTR3B, ATP10D, SRPK2, S100A6, NECTIN2, PSORS1C2, IFT46, ARL8B, RNF14, DRG2, CCDC167, MIIP, NOTO, TRPC1, TRIM5, RCN3, NPLOC4, ASGR1, UHMK1, UBXN11, MED12, PHKG1, HCFC1R1, CASP8AP2, ZFAND1,
TEX44, PFAS, ATL3, AACS, CHST5, GP1BA, BCL7B, GPAT4, OR7A5, CRNKL1, NANOG, LYST, CDKL5, SRSF7, LRRC66, ZBTB38, DEAF1, KIF4A, PSAP, SPACA4, SLC9C1, RWDD2A, SRRM2, ROBO1, AKAP14,
CENPH, CYCS, MRPS18A, ACSF3, ZNF596, QPRT, LRRC37A, RPS24, DPY19L4, PPHLN1, DHX37, SULT1A1, ADAM33, HAVCR2, RASSF8, HMGXB4, DTD1, TFCP2, DENND6A, PER1, ZNF578, CSHL1, SLC51B, GIT1, CDK20,
KIF15, MRPL48, GLS2, TBC1D29P, HSPA9, CA13, DHDDS, NT5C, NCAPH, GRM2, COX4I1, GPR152, DDRGK1, NIPSNAP1, IDE, ARPC5L, UPB1, PPID, HEMK1, SPOUT1, IQCE, TACSTD2, UBB, ZNF273, TMA7,
C11orf68, CEP164, DEFB110, RCAN1, CBFB, KLHL27, TRIM7, GUSB, MED8, EIF4A3, RAB11B, SLC7A6, THUMPD1, PPM1F, LRRC8D, ANKRD52, TNFRSF25, ZCCHC7, SRSF10, RSBN1L, BBLN, SMYD2, NR1D1, SPPL2A, USP33,
HIRIP3, MTRNR2L4, RARG, ZNF793, RUNDC3A, CASP8, WDR45, MYG1, IL12RB1, TEX11, B9D2, ACRBP, ENTPD1, AZU1, SDC1, PSMG3, HTR3D, TAF1D, SLC31A2, GADD45GIP1, ACSL3, ZNF638, XPA, TIPRL, PLOD1,
TMED2, PIGU, LILRB5, TMEM35A, CABP4, SLC3A1, ZFAND2A, CDS2, UFSP2, VN1R1, SMYD1, NR2F2, ERMN, ZNF569, FNIP1, IFI35, EPS8L1, FHIP1B, HSPD1, SLX9, TEX9, WDR5, UBXN4, DRICH1, CARD8,
WFDC9, PTBP3, FAM222B, RBP4, SMC4, CSH1, SERPINB5, NEUROD1, DZIP3, AAAS, JAM3, DOP1B, GIGYF2, RERE, ICAM2, TRIM40, RAP1B, ITIH2, UGT1A10, VPS33B, NSRP1, STMN4, CTNNBIP1, GNPTAB, CC2D1A,
PDS5B, WDR24, RPA2, DPY30, NBPF15, CDKN3, NBR1, PMM1, CORO1A, ACVR2B, ZNF607, FAM234A, MS4A7, ARL17A, ENG, SLC9A1, LSMEM2, MAFIP, NFKBIZ, TTLL10, ACTL10, CFAP52, ZNF430, RARRES1, NBPF9,
KLHL13, CNGA1, DHX33, SPATA8, SYS1, TAGLN, SPRED2, SMIM14, UFC1, PRRC2B, NACA2, ESR2, BACC1, EIF5A, AKAP1, SRD5A3, MRPL52, ELOF1, PIH1D1, NLRP7, RS1, APOA2, ANKRD49, GNMT, SLC39A4,
DRG1, PCBP2, AP1M2, TRIM37, RECK, RPL38, AQR, PTPN9, WFDC3, TMEM165, RPL14, ZNF708, CLEC7A, CCIN, TUBG1, MEAF6, SCAF1, ARG2, UBA52, NANS, CAAP1, BAZ1B, AQP7, ING4, DNAJB9,
CDC42EP1, GDF15, ST6GAL1, EBP, ANKLE1, USP1, TAF5, SMOX, RNF24, MYH13, APLN, CCL18, PLA2G1B, COMMD7, AMT, NDUFA3, CDH23, TOR1AIP1, CTNND1, KRT78, SERPINB11, ZNF529, OSGIN2, DMKN, L1TD1,
REN, ALPK1, ZNF629, OSBPL6, KYAT3, AMN, PFKM, NFKB1, ZNF439, FUZ, EGFL8, ELK4, MIEN1, PPP2R5D, RFPL2, NOL11, DNAJA3, ZNF587, ZCCHC13, PABIR3, PRMT9, ARL4D, ARPC2, TEDDM1, WASF2,
CD36, FBXL21P, CTDSPL2, DNAI2, CASD1, EBI3, THAP3, FIBIN, RBM5, CHCHD2, PGAM5, PIP5K1A, USP18, PEX39, SPRYD4, PRG4, HMOX2, BAX, PTPN1, KCNMB3, BRK1, RELCH, CCDC9, IL13RA1, HAUS1,
TMEM160, NEK6, PRAMEF19, TOMM40L, GTPBP1, NFYB, FKBP8, RAD52, NSG2, TMEM42, SWAP70, ZAN, POLR2G, MTCL2, CD164L2, MICAL2, GALK1, ZNF786, UVSSA, ENTPD4, MYO1C, SLC9A7, LRBA, DUT, CES4A,
NOL10, COPE, ADAMTS12, GPR55, LRP4, EI24, PKD1, ACBD7, NUP50, GET3, CCNO, NR6A1, RTKN, ANKRD6, GH1, TNFRSF10A, COG7, TBCE, ADAM10, GABARAPL1, JUP, LILRB2, ZNF418, MRFAP1, CHRNA4,
CORO7, PDCD2L, ACSS3, NMT1, SORD, URGCP-MRPS24, PSMD2, PALM2AKAP2, TCEAL4, NUP43, SRARP, TMEM259, BCL2L2, PRKCH, FLNC, GLMP, ZNF207, GJD3, SALL2, RIPPLY3, C4B, KMT5A, DNTT, PTPN18, RLF,
FGF2, NLRC5, RABGEF1, NICN1, NCOA3, AKR1C2, JTB, LOC100288797, PIAS2, PPP1R35, BLTP3B, DDX39B, ZNF776, PC, OXR1, ITGA3, USP4, PPP1R8, SF1, HERC2, TMEM121B, ZNF212, MASP2, LAPTM4B, LCN2,
CTNNBL1, LSM7, MSH4, ERICH6, LAGE3, SLC12A6, KAZN, PRAMEF2, SOAT1, RTP4, SPDYE6, VPS25, KNG1, AKR1A1, LYRM4, GLE1, SLC11A2, SZRD1, VAT1, SYK, PIGB, OPA1, CTDNEP1, SNORC, CCDC110,
TMEM82, MIEF1, CPSF2, SYTL2, ARFGAP2, LETMD1, INKA2, MAP1S, ATXN1L, NOTCH3, KRT35, ZNF257, TXLNG, WFDC10B, DDX46, PHB1, LMAN2L, ZNF106, ZNF610, YY1AP1, DOT1L, ELANE, MC1R, CFAP96, ZZEF1,
WDR5B, GARIN1A, NEXN, ZNF497, BCAR1, NOS1, APOBEC3H, TLE5, DOK4, BBC3, FAM169BP, ENSA, QRSL1, PLD3, HYAL1, LIPC, JOSD1, KLK3, MTIF2, UQCC3, METTL3, GFI1B, MT3, UBAP2, SLC7A2,
IAPP, POLR3A, UGT1A9, CTSW, ERAP1, EIF3CL, PLEKHB1, ITPRID1, SCML2, EIF4E, RPL24, HERC4, TOMM22, KHDC1L, COA3, FOXR1, HLA-E, PCGF6, TMEM116, TSN, PRDX3, MYSM1, ETHE1, PSMB10, IGSF22,
SAT2, CFAP45, ARHGEF39, TRIB3, C8orf76, C1orf174, GLB1, POLE2, ABCD4, ZNF280A, YTHDC1, NLRP12, ACAD11, RPS11, CCNYL1, IHO1, IMPA2, SLC38A9, PHKG2, INPP5K, C2orf42, DPH3, CD99, ATP5MJ, CACNA1H,
GCNT1, SIL1, RASEF, PIBF1, SNRNP35, MDH2, ATP6V1G1, OASL, NHERF4, GMFG, CHGA, NLRP11, OIP5, MRPS16, OR10A4, CARS2, PAX6, RAB17, TMEM37, TET1, RSPO1, PRXL2A, DVL3, KIAA2013, ORM2,
ERCC2, RELB, CCDC51, NEK9, SLC68A1, DCDC2, LUC7L2, CIMIP2A, XYLB, HNRNPM, TRAF5, SLC5A11, TM4SF19, MYOD1, LTO1, TADA2A, IDI1, GARIN1B, RAD9B, RASD2, SPINK4, LATS2, EDF1, SURF4, TNFRSF17,
HMBS, TAF2, CENPBD1P, GET1, FABP6, ANKRD30A, KCTD14, EXD3, HEATR9, ORC2, CCDC159, TRMT2B, TGIF1, HAUS6, METTL23, RNF168, CD300LG, JMJD6, TRIM16L, POLR2E, MLF2, C10orf90, DENND5A, SREBF2, NBEAL2,
IRAG1, LYNX1, SCARB1, FKBP5, APEX1, KRT18, MELK, ADGRL3, TRIR, ADA2, MAML1, CENPM, LINC03042, SHISA5, APOA1, FAM186A, RPS15, ERBB2, NFATC2IP, OBI1, C17orf78, RINL, TMEM216, ZNF517, TFPT,
OTUD1, DAG1, LSMEM1, GJB2, ESS2, ZNF341, CKLF-CMTM1, PLEKHB2, NR2E1, MMP26, RUFY2, PRAM1, NUF2, USP42, ZKSCAN5, SIGLEC12, FCHO1, TPST2, LMNB1, TYMSOS, PGAP3, SPC24, RPS13, EMILIN1, GDF3,
PACSIN1, COX6B1, QTRT1, AKAP19, BCAR3, DAPK1, SLC36A1, PILRB, HEATR3, ABL1, SMU1, CDC42EP5, GTF2F1, PLA2G6, RHOV, SH2D3C, FAM193A, RGS20, GAB1, ZNF605, MTCH2, GSTO2, MSL1, FLRT3, NDUFB3,
FBLN1, HARS1, NOX5, NCS1, CBFA2T2, CTSC, TMEM120B, RCVRN, SMIM8, SERINC2, TNRC6B, LIMK1, TNFRSF18, CDK10, GNAI2, EIF3A, TLDC2, TUFT1, TLCD3A, UQCRC1, BRAT1, BIRC8, EMILIN2, TNFSF14, DEFB121,
RBM33, CSF3, PRAMEF18, TP53RK, EYA3, BANP, HMGN1, HSPA1B, ADAM20, PTCD2, CARD10, NPAP1, ZSCAN1, TIA1, CD3D, LHX9, MMP11, OSCAR, SHBG, STYX, MCEMP1, EMC10, EZR, CSDE1, PNKD,
PRSS57, TFRC, SERF2, GALNT15, UPK3BL1, GRAP2, SAMD4B, PLPP3, MGAT1, BRDT, SRPK3, LRRC10B, SPESP1, TK2, SCUBE2, DCAKD, N4BP1, SPATS1, MRAP, BCAT2, DUSP15, DRC9, TMEM270, ZFYVE1, LRRC40,
SYDE1, UBXN1, MAGT1, CPA6, PCMT1, FHL2, EIF3C, LURAP1, INPP4A, DOK3, R3HCC1L, C16orf82, SPACDR, CT45A1, ZNF93, ACBD3, GKN1, GYPC, ZNF44, ITLN2, RPS4Y1, TBL3, IGLL1, TRIM27, PM20D1,
PREB, KCNAB2, SH2B1, PRPSAP2, SVIP, GNPDA2, VSTM1, POR, RBM47, TAC3, CD3G, MORC3, CBR3, NAPSA, MCM4, CELF1, CFAP65, RPL26L1, SLC25A6, TMEM167B, ZNF483, NETO2, EZH2, INO80C, RAF1,
HVCN1, ARL9, C4A, ALOX15B, GRAMD1C, RIBC2, CSRP1, ZNF253, RUFY1, AIF1, SLC25A44, CLEC1A, CYC1, ENTPD6, SPIRE2, RGR, MAT2B, PRAMEF20, STX11, CFAP298, ZFP90, PPIL2, MEN1, ZFHX2, DNMT3A,
KIF5C, RAPSN, KIF22, RASAL3, MAPRE3, ZNF354A, FYN, PCYT1A, HTR6, UBE3B, ACTR6, FOXD2, ARL2BP, MRPS14, LARS1, KRT73, RRP1, SRFBP1, TFAP4, VAV1, RFESD, NAA16, UTS2, SLC60A2, PRMT6,
CDT1, KLC3, NME2, PDF, GPATCH3, GRB2, TMPPE, IFNGR2, G0S2, INO80, DHPS, KCNJ14, DNAAF3, ZNF560, LILRA3, MMP19, PKLR, SARS2, RALGPS2, SLC35F2, DEPTOR, LRG1, ZIC4, CKLF, SENP1,
TNIP2, JADE1, THAP1, SUOX, RGS19, ZNF749, IFIT3, HLA-DQA2, RNF43, MGLL, TRIT1, UGT1A8, MBD5, DCAF8L1, CYP2J2, MAGIX, FAM76A, CCND3, RUNDC3B, IFT54, ZSCAN18, ALDH16A1, TERF2, C11orf24, KLHDC10,
MAPK14, TENT4B, CLNS1A, NOL12, USP44, INSL5, GTPBP3, MED11, CMTR2, KALRN, ETNK2, RNASE13, ZNF501, HTR1D, DIO1, BCL2L2-PABPN1, ZBTB3, RMDN3, OSBP2, RFX5, SELE, STH, FANCF, SLC38A7, CA11,
AZIN1, SELENOH, ZNHIT2, C1QL2, ALDOA, PCLAF, RBM27, DNAH7, GPR6, GPX4, SETX, ALAD, TAF8, FMOD, C2, SLCO2B1, IL33, DNAH12, AK2, SRGAP1, SLC26A10P, TAX1BP1, SSR4, RTEL1, ABRAXAS2,
SEPTIN2, PLP2, TMEM192, ZNF208, VIL1, USP7, FBXO21, FIMP1, FARSA, FBP1, CCDC93, AARS2, TMEM123, PPIG, SNX31, FAM219A, IFT172, PIR, SULT1A2, TNPO2, MAP3K19, ADGRB1, SIRT1, RPAP1, H1-3,
BLTP1, C19orf47, SNX11, F2RL2, ZNF280C, RFXAP, C3orf18, COA4, B4GALT3, ALDH9A1, PAX7, LOC100506144, SCAMP4, ANKRD34A, ZFYVE19, INTS2, CGNL1, PPT1, MYCBPAP, RNF8, DLGAP4, URGCP, SRSF3, PIERCE2, PSMB2,
ZNF611, DNAJC28, GPATCH1, GGNBP2, DNAJC12, GLI2, SPTLC1, UBAC2, DGLUCY, PXMP2, ZNF85, PSMD12, KLB, RTN4RL1, TNP1, KMT5C, ATP6V1E1, HEATR4, MRPL16, TLE2, LRRC42, ACOT6, DNM1L, FAM209A, ZNF740,
UBR7, GPSM2, GBP1, DNAI3, IFT52, FDPS, SCNM1, EIF2S2, PPL, CAPS, ZNF350, ACTN4, LRIG2, GADD45B, TCP11, SLC25A30, SNX22, MGAT2, HIPK4, CCDC174, CARM1, MOSPD1, PSMD8, TEX56P, ANKRD30B,
LDHD, SLC39A5, IL17C, PI4K2A, IST1, HM13, CTR9, SYNPO2L, CLDN18, DOLK, MRPL53, CLP1, PRM1, CD1D, FKBP11, XPR1, NUP153, ARAF, NCAPG2, KRTAP20-3, PLA2G5, STAR, PYCR1, ZNF570, MAOA,
PROM1, ECRG4, NCR1, HMGCL, FYCO1, RBPJL, EIF3L, BAK1, TIMM17A, SLC25A20, PGAP2, ETAA1, HDAC9, SNAPC2, STAT5A, CBX5, ATP6V1C2, ZNF10, BNIPL, ZNF615, USP2, SYNM, CREBL2, OLA1, IL2RA,
HTR3B, RRP12, EPCAM, VSX2, NUDCD1, C12orf76, RABEP1, GPIHBP1, PRKCZ, ZNF229, SLC30A5, CCDC12, CNOT7, MSANTD3-TMEFF1, MIP, STRADA, FAM180B, ZNF250, GNA11, SLC75A1, RRH, PKN1, ZC3H14, ZNF205, SEC31B,
NWD1, AQP10, RPL36, RIOX1, GATA5, SOCS2, TTC39B, HIP1R, CEACAM19, MPP2, ANO8, PAGE1, VPS8, BEST3, PURG, CBY2, HACD3, CORO7-PAM16, SLC30A4, TOR1A, SYNE1, CCDC85C, RAB25, SEC14L1, TAB1,
XIRP1, SEC63, PTBP2, GID8, RYR3, ZBTB40, ADCY9, SNX3, CLPP, LRRC37A2, ZNF433, ENDOG, FRAT1, GNL1, PADI3, SYNE3, DEDD, MOV10L1, CD14, ZNF322, ACAD9, PGAM1, SAC3D1, ZNF304, TRIM25,
BIVM-ERCC5, HCRT, NR1D2, MOSPD3, RNASE6, PLEKHA1, TRNAU1AP, NUDT3, IFNL2, MYORG, IER3, ZFP3, AMPD2, MACF1, ZNF676, IGDCC3, PPP1R12B, ZNF414, PPP1R27, SPTBN2, TMEM63A, ZNF157, CYP21A2, ADAT3, ZNF92,
LIMS1, SYNGR2, IFNA13, MOB1B, CHST15, AMBRA1, H2AZ2, NINL, MAPK3, COX5A, STRA6, CXCR2, ESRP1, UBA7, RNF145, ANKRD54, COQ6, TSPO2, CTXN2, KAT5, EEF1AKMT2, SLC44A2, ZNF213, SERPINE1, DNAJB12,
DAND5, CNBP, ZNF394, SNX15, NUP98, TRPT1, GTF3C6, PATJ, ZNF398, GLI4, RGN, HP, ZNF346, LMNB2, GABBR1, ZNF585B, RBM38, MRTO4, CALHM1, CNPY2, ASB17, FAM131A, FBXO46, CHRNA6, HEXD,
CDHR2, PPP1R15A, ERO1B, CEP85L, SNW1, JAKMIP1, DHX16, SPN, KXD1, GNB2, MICU1, SGSM3, COG2, PNPT1, CLEC17A, CSRNP2, GFAP, RND1, KLRG1, MAP3K8, ZNF592, SMPDL3B
